Compound: dihydroxyphenylglycine
Species: Homo sapiens
Database: Probes & Drugs

Targets (26):
- GRM1 (glutamate metabotropic receptor 1): biochemical pActivity 5.18; cellular pActivity 6.05
- PTPN11 (protein tyrosine phosphatase non-receptor type 11): biochemical pActivity 5.5
- PLCB1 (phospholipase C beta 1): biochemical pActivity 4.19
- THRB (thyroid hormone receptor beta): biochemical pActivity 4.38
- MEN1 (menin 1): biochemical pActivity 4.4
- GRM5 (glutamate metabotropic receptor 5): biochemical pActivity 5.72
- GRM8 (glutamate metabotropic receptor 8): biochemical pActivity 4.96
- LMNA (lamin A/C): biochemical pActivity 4.65
- GRM2 (glutamate metabotropic receptor 2): biochemical pActivity 4.96
- ALOX15 (arachidonate 15-lipoxygenase): biochemical pActivity 4.4
- CYP1A2 (cytochrome P450 family 1 subfamily A member 2): biochemical pActivity 4.5
- RECQL (RecQ like helicase): biochemical pActivity 4.4
- TSHR (thyroid stimulating hormone receptor): biochemical pActivity 4.6
- CYP3A4 (cytochrome P450 family 3 subfamily A member 4): biochemical pActivity 5.0
- CYP2C19 (cytochrome P450 family 2 subfamily C member 19): biochemical pActivity 4.9
- GRM3 (glutamate metabotropic receptor 3): biochemical pActivity 4.96
- GRM4 (glutamate metabotropic receptor 4): biochemical pActivity 4.96
- ALDH1A1 (aldehyde dehydrogenase 1 family member A1): biochemical pActivity 4.4
- KDM4E (lysine demethylase 4E): biochemical pActivity 5.3
- NPSR1 (neuropeptide S receptor 1): biochemical pActivity 6.4
- KMT2A (lysine methyltransferase 2A): biochemical pActivity 4.4
- GRM6 (glutamate metabotropic receptor 6): biochemical pActivity 4.96
- MAPT (microtubule associated protein tau): biochemical pActivity 4.65
- GRM7 (glutamate metabotropic receptor 7): biochemical pActivity 4.96
- BLM (BLM RecQ like helicase): biochemical pActivity 4.8
- FFP: biochemical pActivity 4.35
